# nucleotide-sugar transmembrane transporter activity

Organism: Homo sapiens
Source: Harmonizome dataset GO Molecular Function Annotations 2015
Set type: molecular function

Catalysis of the transfer of a nucleotide-sugar from one side of the membrane to the other. A nucleotide-sugar is any nucleotide in which the distal phosphoric residue of a nucleoside 5'-diphosphate is in glycosidic linkage with a monosaccharide or monosaccharide derivative. (Gene Ontology, GO_0005338)

Genes (8):
SLC35A1, SLC35A2, SLC35A3, SLC35A5, SLC35B1, SLC35B4, SLC35D1, SLC35D2

Link: http://amigo.geneontology.org/amigo/term/GO:0005338
